# BIOCARTA_RNA_PATHWAY

Organism: Rattus norvegicus
Source: MSigDB C2, Enrichment Map gene sets
Note: members projected from human orthologs

Genes (10):
Chuk, Dnajc3, Eif2ak2, Eif2s1, Eif2s2, Map3k14, Nfkb1, Nfkbia, Rela, Tp53
